Organism: Homo sapiens
Source: CellMarker 2.0
Tissue: Kidney
Condition: Corticotroph tumor

Marker genes (5):
- LHX3 (LIM homeobox 3): experiment (PMID 33773184)
- EPCAM (epithelial cell adhesion molecule): experiment (PMID 33773184)
- VIM (vimentin): experiment (PMID 33773184)
- ITK (IL2 inducible T cell kinase): reported as EMT; experiment (PMID 33773184)
- LY6H (lymphocyte antigen 6 family member H): experiment (PMID 33773184)

Cell type: Mesenchymal-epithelial transitioning cell, Kidney, Corticotroph tumor
Papers: A human ACTH-secreting corticotroph tumoroid model: Novel Human ACTH-Secreting Tumor Cell in vitro Model. EBioMedicine 2021 (PMID 33773184)
